Set: med1
Organism: Homo sapiens
Source: Harmonizome dataset GeneRIF Biological Term Annotations
Set type: biological term
Association: gene-biological term associations from literature-supported statements describing functions of genes
Measurement: association by literature curation
mediator complex subunit 1. The activation of gene transcription is a multistep process that is triggered by factors that recognize transcriptional enhancer sites in DNA. These factors work with co-activators to direct transcriptional initiation by the RNA polymerase II apparatus. The protein encoded by this gene is a subunit of the CRSP (cofactor required for SP1 activation) complex, which, along with TFIID, is required for efficient activation by SP1. This protein is also a component of other multisubunit complexes e.g. thyroid hormone receptor-(TR-) associated proteins which interact with TR and facilitate TR function on DNA templates in conjunction with initiation factors and cofactors. It also regulates p53-dependent apoptosis and it is essential for adipogenesis. This protein is known to have the ability to self-oligomerize. [provided by RefSeq, Jul 2008] (NCBI Entrez Gene Database, 5469)

Genes (21):
- ABCB1 (ATP binding cassette subfamily B member 1)
- AKT1 (AKT serine/threonine kinase 1)
- AR (androgen receptor)
- CEBPB (CCAAT enhancer binding protein beta)
- DAPK1 (death associated protein kinase 1)
- ERBB2 (erb-b2 receptor tyrosine kinase 2)
- GATA6 (GATA binding protein 6)
- HAS2 (hyaluronan synthase 2)
- IFNG (interferon gamma)
- MAPK1 (mitogen-activated protein kinase 1)
- MAPK3 (mitogen-activated protein kinase 3)
- MED1 (mediator complex subunit 1)
- MED14 (mediator complex subunit 14)
- MED17 (mediator complex subunit 17)
- MED22 (mediator complex subunit 22)
- MIR205 (microRNA 205)
- MVP (major vault protein)
- NR3C1 (nuclear receptor subfamily 3 group C member 1)
- PRDM16 (PR/SET domain 16)
- UBE2C (ubiquitin conjugating enzyme E2 C)
- UCP1 (uncoupling protein 1)
